GO term: iron-sulfur cluster assembly
Species: Candidozyma auris
Database: Gene Ontology annotations
Description: The incorporation of iron and exogenous sulfur into a metallo-sulfur cluster.
Identifier: GO:0016226
Synonyms: iron-sulphur cluster assembly
Parent terms: is a metallo-sulfur cluster assembly
Child terms with annotated genes: iron incorporation into metallo-sulfur cluster (1); [2Fe-2S] cluster assembly (3)
Aspect: biological process
Evidence codes: IEA electronic annotation

Genes annotated directly: acts upstream of or within, IEA (9):
- CJI97_004156
- CJI97_001669
- B9J08_000886
- CJI97_001377
- CJI97_004253
- B9J08_003326
- CJI97_001581
- CJI97_000904
- CJI97_005181

Further genes annotated to more specific terms (4):
B9J08_001652, B9J08_004189, B9J08_005097, B9J08_005432
